# mitochondrial trifunctional protein deficiency

Organism: Rattus norvegicus
Source: Alliance of Genome Resources disease annotations
Evidence codes: IEA electronic annotation

A lipid metabolism disorder characterized by abnormal fatty acid oxidation resulting a wide range of clinical manifestations from several neonatal symptoms including cardiomyopathy, hypoglycemia, metabolic acidosis, skeletal myopathy and neuropathy, liver disease and death to a more mild phenotype including peripheral polyneuropathy, episodic rhabdomyolysis and pigmentary retinopathy.

Associated genes (1):
- Hadhb (hydroxyacyl-CoA dehydrogenase trifunctional multienzyme complex subunit beta): implicated via orthology, IEA based on Mtpβ (Dme)

Further genes annotated to more specific terms (1):
Hadha

Identifier: DOID:0111277
Synonyms: MTPD; TFPD; TFP deficiency; trifunctional protein deficiency
Parent terms: is a autosomal recessive disease; is a lipid metabolism disorder
Child terms with annotated genes: mitochondrial trifunctional protein deficiency 2 (1); mitochondrial trifunctional protein deficiency 1 (1)
